African trypanosomiasis
Homo sapiens, miEAA, miRPathDB KEGG mature

microRNAs (5):
- hsa-miR-106a-5p
- hsa-miR-146a-5p
- hsa-miR-203a-3p
- hsa-miR-21-5p
- hsa-miR-6074
